Organism: Homo sapiens
Source: Orphanet rare diseases and associated genes

Associated genes (1):
- ACAN (aggrecan): disease-causing germline mutation(s), PMID:20137779

Disease: Familial osteochondritis dissecans
Familial osteochondritis dissecans is a rare genetic skeletal disorder characterized clinically by abnormal chondro-skeletal development, disproportionate short stature and skeletal deformation mainly affecting the knees, hips, ankles and elbows with onset generally in late childhood or adolescence.
Identifier: ORPHA:251262
Parent terms: is a Proteoglycan-related bone disorder; is a Osteonecrosis of genetic origin; is a Osteonecrosis
